microRNA set: USP24
Species: Homo sapiens
Database: miEAA, miRTarBase mature

microRNAs (6):
hsa-miR-193b-3p, hsa-miR-935, hsa-miR-1226-3p, hsa-miR-196a-5p, hsa-miR-181b-5p, hsa-let-7d-5p
